Organism: Homo sapiens
Source: Harmonizome dataset Pathway Commons Protein-Protein Interactions
Set type: interacting protein
Association: protein-protein associations from low-throughput or high-throughput protein-protein interaction data
Measurement: association by data aggregation

Genes (3):
ALOX5, CLIC1, LTC4S

Set: ALOX5AP
arachidonate 5-lipoxygenase-activating protein. This gene encodes a protein which, with 5-lipoxygenase, is required for leukotriene synthesis. Leukotrienes are arachidonic acid metabolites which have been implicated in various types of inflammatory responses, including asthma, arthritis and psoriasis. This protein localizes to the plasma membrane. Inhibitors of its function impede translocation of 5-lipoxygenase from the cytoplasm to the cell membrane and inhibit 5-lipoxygenase activation. Alternatively spliced transcript variants encoding different isoforms have been identified for this gene. [provided by RefSeq, Feb 2011] (NCBI Entrez Gene Database, 241)
Link: http://www.ncbi.nlm.nih.gov/gene/241
